Organism: Homo sapiens
Source: miEAA, miRWalk GO mature

microRNAs (7):
hsa-miR-185-5p, hsa-miR-223-3p, hsa-miR-324-5p, hsa-miR-615-3p, hsa-miR-877-3p, hsa-miR-92a-3p, hsa-miR-96-5p

microRNA set: GO0034384 high density lipoprotein particle clearance
